ZNF283 (zinc finger protein 283)
Homo sapiens, ChEA3 tissue library, urinary

Content: genes co-expressed with the factor in samples of this tissue

Co-expressed genes (300):
ZNF234, ZNF829, ZNF8, ZNF546, ZNF382, ZNF230, GTF2H2, MMS22L, ZNF714, ZNF567, ZNF765, ZNF850, SLC60A2, MAPKAPK5, ZFP30, ZNF568, MTPAP, LINC02210, CCDC150, ZNF891, SCAI, AGO3, ZNF383, MTO1, ZBTB25,
ZNF483, ZNF557, CTD-2026D20.3, ZNF549, DNAJC24, NRDE2, ZNF169, ECT2L, ZNF70, FBXO22, ZNF674, SCO1, TYW5, PDE12, ATP6V0A2, ZNF431, SCAND2P, ZNF268, MTBP, DFFB, CASP16P, ZNF793, CEP76, LRIG2, MORN3,
RBM28, IRGQ, RP11-288K12.1, TSLIG3C, CEP43, ZNF529, ZNF273, PSMG4, RAD51D, FAM227A, TMEM161B, ZNF570, ZNF530, TAS2R31, ZNF451, ZBTB8B, RP11-226E21.4, GK5, RP11-444E17.6, SMYD4, BTBD18, RPS6KA5, PIGL, EFCAB11, PTBP2,
TOR1AIP2, C17orf75, FRRS1L, TAF8, ZNF17, SLC25A16, SMG1P7, CA6, ZBTB8A, TAS2R43, SLFNL1, P2RX5-TAX1BP3, ZNF620, NOL9, CTRC, NT5DC3, HAUS3, AP4S1, AC105339.1, MSS51, ZNF225, TCEANC2, BMS1P1, FERRY3, BCAS4,
TRAPPC2, SLC35A3, RP11-286N22.8, TMEM67, GOSR1, RP11-63K6.1, ARL17B, SPRYD4, CEP57L1, GABPB2, DUSP28, LA16C-431H6.6, CHST12, SAR1B, IZUMO2, MPHOSPH9, ZNF639, ZNF766, MPV17L, OPRD1, RP11-673D15.8, CRX, AP5S1, GPR82, PCBD2,
SPATA21, TLCD2, FAM221A, NEU3, XPNPEP3, ABHD1, BEND2, AL354828.1, AC111200.2, IZUMO1, A1BG, ZNF329, DNAJC5B, PTCD2, CCDC38, FAAP24, C5AR2, TVP23C, CA5A, HINFP, FCAR, THAP6, ASB18, AMD1P4, CPSF2,
RP11-648O15.1, EMC3-AS1, EXOSC6, ZYG11A, COG8, PTGES3L, ORC6, STMND1, NAA25, ZCCHC8, TAS2R4, ART3, ADGRD2, GFI1B, TRPC5, ABCB9, ZNF90P3, SUZ12P1, ZNF445, UBE3D, STKLD1, AFG2A, CTD-2521M24.4, ZNF716, NUP42,
ZNF713, ZNF7, AKAP5, RP11-436M15.1, PROX2, PSPN, NCBP3, NLRP12, TM2D3, RP11-77H9.1, ZFP82, AP006285.1, AP006285.2, ZBTB3, ANKLE2, MDS2, DNAAF1, VTI1A, AC074019.2, AACS, FBXL20, RSPH10B2, ZNF461, TRIM59, UBXN2A,
N4BP2L2, RP11-586D19.1, RP11-578F21.1, LRRD1, RPL21P121, TCEANC, GPN2, TMEM266, METTL2B, RPS6KB1, CACNB4, TSPAN10, TRMT10B, RPS6P20, ZNF566, RPP14, HMGB1P8, HELLS, METTL6, RP11-333E13.4, CEACAM8, FBXO48, RP11-270M14.1, KCNJ14, ETF1P2,
IDO2, PMCHL1, ZNF207, RDH13, NKAP, RP11-229P13.2, SLC19A4P, RAD9B, YIPF4, RP5-859M6.1, HERC4, CCL16, DAND5, PAAF1, ZNF556, AC016712.1, ZNF26, HAMP, ESCO2, SLC35E3, MPLKIP, PRR27, ZNF774, HEMK1, OR7D2,
TAS2R50, GMEB1, SLC36A3, MTND2P12, DNAL1, ZNF99, ZNF264, LYRM7, ZNF548, TERB1, RP11-570L14.1, PLA2G2C, C1orf167, VENTXP4, YWHAQP5, PCDHA10, CENATAC, PDCD6IPP2, TSPAN31, DZANK1, IL40, BCL2L14, ZNF724, ZC3H14, WDR73,
OPA3, ZNF619, MTX3, SAG, RBM22P4, ARIH1, DDX55, SPN, GTF2IP11, MRPS17P1, RP11-1016B18.1, AC156455.2, COX6B2, TRIM73, FCRL2, SLC24A4, ST3GAL2, PRR23C, UQCRHL, RP11-820K3.3, HACE1, HSPA8P3, INPP5B, ATP8A2P2, DRAXIN
